# SOX5 (SRY-box transcription factor 5)

Organism: Homo sapiens
Source: ChEA3 tissue library, breast
Content: genes co-expressed with the factor in samples of this tissue

Co-expressed genes (300):
ELMO1, PDE11A, TRPM3, ARMH4, PGAM2, MAN1C1, ADRA1A, ASIC5, OR2T6, GJA8, GTF3AP1, RNF157, NRXN1, RP13-130D24.1, FAM13C, SYT2, TSKS, CCL15, NYAP1, SCN7A, SALL4P1, TRIM73, DUSP26, ADAM1B, SHISAL2A,
NRAP, ATP1B2, RHOH, CCDC60, PABPC1L2A, RASL10B, ABCA9, FOLH1, KLHL3, RP11-249L12.1, CFAP65, NTRK3, GPR6, MLANA, COX6CP2, FAM27E3, ENO4, RP11-368M16.10, RP11-66N5.2, RBM17P3, RP11-611O2.2, RCVRN, LDB3, PITPNM2, CHODL,
SOX30, UBQLN3, CAMKV, DCC, RP11-548K12.1, TAAR8, OR1L6, RP11-40H19.1, CHRNA7, RP11-401E5.2, PGAM1P5, RP11-6L6.2, ANO3, OR2M7, RTL1, RP11-735A19.2, IGLV8OR8-1, OR10J3, VEZF1P1, KCNJ18, OR2AM1P, MAS1, SLCO3A1, SIGLEC17P, OR10J8P,
OR11H4, KCTD8, R3HDM2P2, OR9M1P, FOXI2, RPS23P1, CTD-2533K21.3, OR4D1, OR4C2P, EEF1A1P32, HSPD1P14, RP11-747I9.1, GRK3, SMAD2, OR2AT2P, GPR45, PDE3B, OR3A1, PRSS58, AP004289.2, OR10AB1P, ATG3P1, LHX5, C16orf90, CIMIP7,
OR2D2, RP11-548K12.12, RP11-432M8.1, RP11-468N14.6, MIPEPP2, CCDC70, OR4C50P, MT1JP, OR8T1P, OR5D3, MTCO2P6, MTND6P1, AC008173.1, PRKN, RP11-632K21.3, BHLHE22, AFF2, OR52H2P, AMELY, OR4S2, RP1-127L4.10, RP11-125H8.1, RP11-30P21.2, RP11-235D19.4, AC108938.5,
RP11-703P11.1, DUX4L4, OR7G15P, PIGPP2, RPS15AP7, OR1J1, OR13C7, HNRNPCP7, FDPSP6, OR2S2, USHBP1, GAPDHP34, RPA2P2, RP11-308N19.5, EBF2, MIX23P2, OR10J1, CTD-2620I22.2, OR7E148P, PAPPA2, TPM3P3, RP11-147B8.1, FSHB, RP11-548K12.13, CTD-2290P7.1,
C11orf42, RP11-494M8.1, GABRA6, SIGLEC7, SSBP2, RP11-558F24.2, OR4D2, HAND2, EEF1A1P33, OR7G3, GRM6, USF2, RPSAP44, CACYBPP1, OR2T34, ABHD17AP4, CACNA1I, FOXB2, MAP2K4P1, OR52Z1, PTTG2, RP11-265B8.5, OR7A3P, TOPAZ1, OR52N4,
OR2F1, FAM186B, GRIN2A, BMS1P21, AP1B1P1, HK2P1, DNAJC19P9, MTND4P16, TBX5, CABP1, SSU72L6, CPM, HNRNPCP3, RP11-730A19.5, RP11-560I19.2, RP11-452K12.6, NPM1P17, ABCA6, NDFIP1P1, OR4D7P, RBM22P12, AC006026.9, NOS1, CH507-210P18.3, OR7C2,
RP1-142F18.2, MTCO1P31, HROB, RP11-384B12.2, IFITM5, TTC9B, NMUR1, SLC10A4, CTD-2613O8.1, RP11-306K13.1, SCN4A, MASP1, GGT7, BTF3P11, HCN1, DLG4, NPM1P10, FOXI3, RGS7BP, RPL7P34, LZTS1, OR10J2P, CNGA2, C22orf31, RP11-241F15.5,
AKAP6, CYP26A1, MRPS11P1, CYP46A1, RP11-69L16.5, SPATA6, LRFN1, CUBN, ZNF736P9Y, OTOF, HMX3, PTCH1, ESYT3, EBF1, SHE, WTIP, RP11-456N14.6, NR2E1, KCNG2, OR51D1, DCAF4L1, CECR7, CTD-2270N23.1, PIGL, KDM4E,
KCNMB2, NAB2, ZNF665, TAC4, CDO1, RP11-341A11.3, FEV, TGFBR3, SPRR2B, FAM9B, SLC30A10, OPRM1, GARIN2, RABEPKP1, TM6SF2, C1QL4, RP5-859M6.1, ABCA8, G6PC2, KATNAL2, KIF6, BRD7P2, RP11-178D12.2, KCNE1, OLA1P3,
TGFB1, NDUFS8, SERTM1, RP11-407P18.1, KCNQ4, RP11-483G21.3, OR52K2, KLF7P1, DAAM2, MT1M, RP11-646I6.3, ING1, FAM149A, RP11-409K15.1, PCDH19, CHST9, OR52U1P, SAP18P2, PPP1R2B, AC092573.2, EEF1A1P42, IGF2BP1, INMT, RP11-358N4.3, CTNND2
